Organism: Homo sapiens
Source: DisGeNET, all sources
Class: Neoplastic Process

Score below 0.1, mostly text-mined (9):
- BAP1 (BRCA1 associated deubiquitinase 1)
- PAX8 (paired box 8)
- CDC42 (cell division cycle 42)
- CDKN2A (cyclin dependent kinase inhibitor 2A)
- E2F1 (E2F transcription factor 1)
- EZH2 (enhancer of zeste 2 polycomb repressive complex 2 subunit)
- L1CAM (L1 cell adhesion molecule)
- NFKB1 (nuclear factor kappa B subunit 1)
- TRAF7 (TNF receptor associated factor 7)

Disease: Well-differentiated papillary mesothelioma
UMLS: C1337012
